Set: MYL1
Species: Homo sapiens
Database: Harmonizome dataset Pathway Commons Protein-Protein Interactions
Description: myosin, light chain 1, alkali; skeletal, fast. Myosin is a hexameric ATPase cellular motor protein. It is composed of two heavy chains, two nonphosphorylatable alkali light chains, and two phosphorylatable regulatory light chains. This gene encodes a myosin alkali light chain expressed in fast skeletal muscle. Two transcript variants have been identified for this gene. [provided by RefSeq, Jul 2008] (NCBI Entrez Gene Database, 4632)
Link: http://www.ncbi.nlm.nih.gov/gene/4632
Set type: interacting protein
Association: protein-protein associations from low-throughput or high-throughput protein-protein interaction data
Measurement: association by data aggregation

Genes (235):
ABCE1, ACLY, ACSL5, ACTA1, ACTA2, ACTG1, ACTR1B, AFG3L2, AIFM1, ALDH8A1, ANKRD1, AP1G2, AP2M1, AP3B1, APP, ATP2A2, ATP2B1, ATP2B2, ATP2B3, ATP2B4, ATP5F1A, ATP5PO, CACNA1A, CACNA1B, CACNA1C,
CACNA1D, CACNA1E, CACNA2D2, CACNA2D3, CACNB1, CACNB2, CACNB3, CACNB4, CACNG2, CACNG4, CALML5, CAMK2G, CATSPER1, CATSPER2, CATSPER3, CATSPER4, CATSPERB, CATSPERD, CATSPERG, CCT3, CCT5, CDK2, CKAP5, CLIC2, CNGA1,
CNGB1, CNP, COPE, COPG2, COQ8A, COX6C, CYFIP1, CYFIP2, DDB1, DDX3X, DDX5, DHX16, DIAPH1, DIS3, DNAJA1, DPM3, EEF1G, EEF2, EFTUD2, EIF3L, EPB41, FARSA, FKBP1B, FN1, GTF2I,
H2AC19, H2BC3, HACD3, HELLS, HK1, HNRNPH3, HNRNPR, HSPB1, HTR3A, HTR3B, HTR3C, HTR3D, IGHA1, IGKC, IPO5, IQGAP3, ITPR1, ITPR2, ITPR3, KHSRP, KIF2A, KPNB1, LAS1L, LBR, LDHA,
LDHAL6A, LDHB, LRRC47, LRRK2, MAGED2, MCM3, MCOLN1, MCOLN2, MCOLN3, MMS19, MOGS, MSH2, MSH5, MTHFD2, MYL6, MYO1B, MYO1C, MYO1D, NAT1, NCLN, NDUFB4, NOMO2, NTPCR, NUCLEOLIN, NUP107,
NUP133, NUP160, ORAI1, P2RX1, PCNA, PFKP, PGM3, PHB1, PKM, POLD1, PRPF6, PSMC6, PSMD2, PSMD5, PSMD6, PTCD3, PTGS2, PYCR1, PYGB, RACK1, RBM39, RO60, RPL10A, RPL11, RPL12,
RPL13, RPL14, RPL19, RPL23, RPL23A, RPL24, RPL3, RPLP0, RPS11, RPS14, RPS15A, RPS16, RPS19, RPS2, RPS20, RPS23, RPS27, RPS3, RPS3A, RPS4Y1, RPS5, RPS7, RPS8, RYR1, RYR2,
RYR3, SAMHD1, SENP3, SEPTIN2, SF3B2, SF3B3, SFXN1, SLC25A1, SLC25A11, SLC25A22, SLC25A4, SLC25A5, SLC25A6, SLFN5, SMAP1, SPTLC1, SRI, SSR4, STIM1, THOC1, TOR1AIP1, TP53, TPCN1, TPCN2, TPM1,
TRAP1, TRDN, TRPA1, TRPC1, TRPC3, TRPC4, TRPC4AP, TRPC5, TRPC6, TRPC7, TRPM1, TRPM2, TRPM3, TRPM6, TRPM7, TRPM8, TRPV1, TRPV2, TRPV3, TRPV4, TRPV5, TRPV6, TUBA1A, TUBG1, TUFM,
UBA2, UBC, UBE3C, VCAM1, VPS4A, WASF1, WASF2, WDR5, YME1L1, YWHAE
